# membrane protein dislocase activity (GO:0140567)

Organism: Homo sapiens
Source: miEAA, GO Annotations indirect mature

microRNAs (4):
hsa-miR-1-3p hsa-miR-155-5p hsa-miR-92a-3p hsa-miR-92b-3p
